# Leishmaniasis, New World

Organism: Homo sapiens
Source: DisGeNET, curated associations
Class: Disease or Syndrome

Associated genes (8):
- IFNG (interferon gamma): score 0.30; CTD; 3 papers
- IL1B (interleukin 1 beta): score 0.30; CTD; 1 papers
- IL4 (interleukin 4): score 0.30; CTD; 1 papers
- CXCL8 (C-X-C motif chemokine ligand 8): score 0.30; CTD; 1 papers
- IL10 (interleukin 10): score 0.30; CTD; 1 papers
- MMP2 (matrix metallopeptidase 2): score 0.30; CTD; 1 papers
- CCL2 (C-C motif chemokine ligand 2): score 0.30; CTD; 1 papers
- TNF (tumor necrosis factor): score 0.30; CTD; 1 papers

UMLS: C0086540
